Organism: Canis lupus familiaris
Source: Gene Ontology annotations
Aspect: biological process
Evidence codes: IEA electronic annotation

Genes annotated directly (1):
- MYOG (myogenin): involved in, IEA

Further genes annotated to more specific terms (2):
ACTN3 CFLAR

GO term: striated muscle atrophy
A process, occurring in striated muscle, that is characterized by a decrease in protein content, fiber diameter, force production and fatigue resistance in response to different conditions such as starvation, aging and disuse.
Identifier: GO:0014891
Parent terms: is a striated muscle adaptation; is a muscle atrophy
Child terms with annotated genes: skeletal muscle atrophy (2)
